Organism: Xenopus laevis
Source: Alliance of Genome Resources disease annotations
Evidence codes: IEA electronic annotation

Associated genes (2):
- ccm2.L (CCM2 scaffold protein L homeolog): implicated via orthology, IEA based on CCM2 (Hsa)
- ccm2.S (CCM2 scaffold protein S homeolog): implicated via orthology, IEA based on CCM2 (Hsa)

Disease: cerebral cavernous malformation 2
A cerebral cavernous malformation that has material basis in mutation in the CCM2 gene on chromosome 7p13.
Identifier: DOID:0060670
Synonyms: CCM2; CCM2-related condition; CCM2-related disorders; cerebral cavernous malformations 2
Parent terms: is a autosomal dominant disease; is a intellectual disability; is a Familial Cerebral Cavernous Malformation; is a Micrognathism
